Organism: Homo sapiens
Source: Harmonizome dataset HMDB Metabolites of Enzymes
Set type: metabolite
Association: protein-metabolite associations by manual literature curation
Measurement: association by literature curation

Genes (34):
- CPT1A (carnitine palmitoyltransferase 1A)
- APOB (apolipoprotein B)
- DGAT1 (diacylglycerol O-acyltransferase 1)
- CES1 (carboxylesterase 1)
- LIPG (lipase G, endothelial type)
- LIPE (lipase E, hormone sensitive type)
- APOA4 (apolipoprotein A4)
- PNPLA4 (patatin like domain 4, phospholipase and triacylglycerol lipase)
- MOGAT3 (monoacylglycerol O-acyltransferase 3)
- APOA5 (apolipoprotein A5)
- CD36 (CD36 molecule (CD36 blood group))
- CETP (cholesteryl ester transfer protein)
- PNLIPRP2 (pancreatic lipase related protein 2 (gene/pseudogene))
- SLC27A1 (solute carrier family 27 member 1)
- PNPLA3 (patatin like domain 3, 1-acylglycerol-3-phosphate O-acyltransferase)
- LIPA (lipase A, lysosomal acid type)
- CPT2 (carnitine palmitoyltransferase 2)
- MOGAT1 (monoacylglycerol O-acyltransferase 1)
- APOE (apolipoprotein E)
- P4HB (prolyl 4-hydroxylase subunit beta)
- MTTP (microsomal triglyceride transfer protein)
- APOA1 (apolipoprotein A1)
- PNLIP (pancreatic lipase)
- DGAT2 (diacylglycerol O-acyltransferase 2)
- CEL (carboxyl ester lipase)
- PLB1 (phospholipase B1)
- CPT1B (carnitine palmitoyltransferase 1B)
- LIPF (lipase F, gastric type)
- LPL (lipoprotein lipase)
- APOC3 (apolipoprotein C3)
- MOGAT2 (monoacylglycerol O-acyltransferase 2)
- MGLL (monoglyceride lipase)
- PNLIPRP1 (pancreatic lipase related protein 1)
- LIPC (lipase C, hepatic type)

Gene set: TG(18:2(9Z,12Z)/22:6(4Z,7Z,10Z,13Z,16Z,19Z)/20:3n6)
Link: http://www.hmdb.ca/metabolites/HMDB52819
